# protein kinase activator activity

Organism: Bos taurus
Source: Gene Ontology annotations
Aspect: molecular function
Evidence codes: IBA biological aspect of ancestor; IEA electronic annotation; ISS sequence or structural similarity

Binds to and increases the activity of a protein kinase, an enzyme which phosphorylates a protein.

Genes annotated directly (6):
- CAB39 (calcium binding protein 39): enables, ISS
- EPO (erythropoietin): enables, IBA; IEA
- MT3 (metallothionein 3): enables, ISS; IEA
- RHEB (Ras homolog, mTORC1 binding): enables, ISS
- STK11 (serine/threonine kinase 11): enables, IEA; IBA
- STRADA (STE20 related adaptor alpha): enables, ISS

Genes annotated directly: enables, IEA (12):
- AJUBA (ajuba LIM protein)
- DAXX (death domain associated protein)
- GPRC5B (G protein-coupled receptor class C group 5 member B)
- MAP3K20 (mitogen-activated protein kinase kinase kinase 20)
- NCKAP1L (NCK associated protein 1 like)
- NEK9 (NIMA related kinase 9)
- PIK3CA (phosphatidylinositol-4,5-bisphosphate 3-kinase catalytic subunit alpha)
- PRKAG2 (protein kinase AMP-activated non-catalytic subunit gamma 2)
- RPTOR (regulatory associated protein of MTOR complex 1)
- SPDYA (speedy/RINGO cell cycle regulator family member A)
- TOM1L1 (target of myb1 like 1 membrane trafficking protein)
- WNK1 (WNK lysine deficient protein kinase 1)

Genes annotated directly: enables, IBA (9):
CIMAP3, GPRC5A, GPRC5C, LOC617486, MOB3A, MOB3B, MOB3C, RGCC, RPLP1

Further genes annotated to more specific terms (66):
- RAD50 (RAD50 double strand break repair protein)
- CCL5 (C-C motif chemokine ligand 5)
- SLC27A1 (solute carrier family 27 member 1)
- SAV1 (salvador family WW domain containing protein 1)
- MNAT1 (MNAT1 component of CDK activating kinase)
- AXIN1 (axin 1)
- PARP8 (poly(ADP-ribose) polymerase family member 8)
- TGFB1 (transforming growth factor beta 1)
- ALS2 (alsin Rho guanine nucleotide exchange factor ALS2)
- CCND3 (cyclin D3)
- ALKAL1 (ALK and LTK ligand 1)
- MAP3K12 (mitogen-activated protein kinase kinase kinase 12)
- STRADB (STE20 related adaptor beta)
- ALKAL2 (ALK and LTK ligand 2)
- SPRY2 (sprouty RTK signaling antagonist 2)
- PARP16 (poly(ADP-ribose) polymerase family member 16)
- HTR2A (5-hydroxytryptamine receptor 2A)
- TCL1A (TCL1 family AKT coactivator A)
- DBF4B (DBF4 zinc finger B)
- EGFR (epidermal growth factor receptor)
- CDK5R1 (cyclin dependent kinase 5 regulatory subunit 1)
- ERCC6 (ERCC excision repair 6, chromatin remodeling factor)
- DELE1 (DAP3 binding cell death enhancer 1)
- CKS2 (CDC28 protein kinase regulatory subunit 2)
- ABI1 (abl interactor 1)
- DBF4 (DBF4 zinc finger)
- AREG (amphiregulin)
- CD40LG (CD40 ligand)
- ANGPT4 (angiopoietin 4)
- HBEGF (heparin binding EGF like growth factor)
- DGKQ (diacylglycerol kinase theta)
- MOB1B (MOB kinase activator 1B)
- GREM1 (gremlin 1, DAN family BMP antagonist)
- FAM20A (FAM20A golgi associated secretory pathway pseudokinase)
- CALM2 (calmodulin 2)
- RICTOR (RPTOR independent companion of MTOR complex 2)
- MAPRE3 (microtubule associated protein RP/EB family member 3)
- TCL1B (TCL1 family AKT coactivator B)
- ALK (ALK receptor tyrosine kinase)
- CKS1B (CDC28 protein kinase regulatory subunit 1B)
- AFAP1L2 (actin filament associated protein 1 like 2)
- IQGAP1 (IQ motif containing GTPase activating protein 1)
- ETAA1 (ETAA1 activator of ATR kinase)
- MLST8 (MTOR associated protein, LST8 homolog)
- CCNYL1 (cyclin Y like 1)
- TPX2 (TPX2 microtubule nucleation factor)
- EREG (epiregulin)
- MAP3K13 (mitogen-activated protein kinase kinase kinase 13)
- CCNT1 (cyclin T1)
- CNOT12 (CCR4-NOT transcription complex subunit 12)
- IGF2 (insulin like growth factor 2)
- MOB1A (MOB kinase activator 1A)
- G3N118
- GRM5 (glutamate metabotropic receptor 5)
- SAMD15 (sterile alpha motif domain containing 15)
- DAZAP2 (DAZ associated protein 2)
- PRKCD (protein kinase C delta)
- PAK2 (p21 (RAC1) activated kinase 2)
- NBN (nibrin)
- ABL1 (ABL proto-oncogene 1, non-receptor tyrosine kinase)
- CDK5R2 (cyclin dependent kinase 5 regulatory subunit 2)
- CCND1 (cyclin D1)
- BTC (betacellulin)
- RHEBL1 (RHEB like 1)
- CCDC88A (coiled-coil domain containing 88A)
- GHRL (ghrelin and obestatin prepropeptide)

Identifier: GO:0030295
Parent terms: is a kinase activator activity; is a protein kinase regulator activity
Child terms with annotated genes: protein tyrosine kinase activator activity (20); protein serine/threonine kinase activator activity (49)
